Organism: Homo sapiens
Source: ChEA3 tissue library, upper GI
Content: genes co-expressed with the factor in samples of this tissue

Co-expressed genes (300):
LPAR4, KLHL27, IMPDH1P10, UVSSA, DNAJB4, TNFSF13B, RPS26P28, RADX, CLCC1, RHD, RP3-522D1.2, RPS7P15, RP3-403A15.1, SNRPCP13, EML1, RP4-728D4.3, CTD-2533K21.1, RP11-47G4.1, LAMTOR5P1, RBM28, FAM86GP, CPN2, NTN5, RP11-231C18.3, GPR37,
SYNE1, ZNF439, CACNG8, WDR55, BANF1P3, ZDHHC17, AQP11, RP11-29H23.5, AC093716.1, GPR143, MRPL22, FBXL20, VN1R74P, PCDHAC1, MTHFR, CTD-2339M3.1, AASS, TACR1, AXL, SOHLH2, KANK4, POMT2, POLN, RPL5P1, KIF4B,
NUFIP1P1, RP11-778D9.4, CDK14, DIAPH3, RPL21P133, BRIP1, ZNF248, RPS26P4, RP4-669P10.19, ST6GALNAC4P1, RP11-471J7.1, CHRDL2, CTD-2265D6.2, ZBTB41, CSRNP1, SPACA7, SERBP1P1, ZDHHC20P3, RP11-485M7.1, ACVR1, RP11-365D23.2, RP11-1152B5.1, RP11-544O24.2, RPL17P2, ARHGEF37,
RP11-681H10.1, FCRLA, RP11-42D20.1, KCND3, ABCB7, ERCC6L2, AC008280.1, CSNK2A3, DCBLD2, CH17-248H7.3, RPL7P31, CTD-2528L19.3, ARHGEF2, TM2D1, ITGB1BP1, TTLL7, MAP3K3, RP11-644F5.17, TENT2, NPHP3, RPL23AP55, VPS35P1, POGLUT2P1, ELAPOR1, SENP6,
RAD51AP1, CRB2, DUXAP7, MICALL2, ABCF2, RP11-476B13.2, HGSNAT, ARNT2, AC005307.3, HACE1, SETD1B, ITPRIPL1, ABI3BP, ATP5MC2P1, OTX2, ZC3H11A, MBTPS1, CDKAL1, ERCC6, RP11-532L16.1, RAB11FIP2, TOGARAM1, KCNN3, PMS1, NDUFA9P1,
CDON, LIPJ, AC138517.6, WDR19, NOP56P2, RP11-520B13.8, TMEM150B, TARS3, MTCO2P11, NOTO, RPL10P5, RHOJ, RAC1P5, U2AF1L4, BMS1P8, NRL, RP11-972K6.1, BCLAF3, ZNF552, LY6G6D, RP11-809N8.5, RP11-760D2.13, PREX2, SERBP1P3, RASA2,
RP5-1119A7.11, SNX18P8, FKBP4P6, YME1L1P1, PCDHB10, CTD-2547L16.3, ARGFX, RNF115, RP11-261C10.8, BDH2P1, AP000654.5, WDR20, PTGIS, RP5-972B16.2, PCDHGC5, GOLGA8N, DYNLL1P3, ASIP, PGS1, AL358852.1, ADRB3, COL26A1, CTAGE9, TVP23BP1, RP11-271C24.3,
DNAJC19P9, ABCC9, NAAA, RP11-218F4.2, STEEP1, NFYA, IGHV3-13, KLHL24, RUFY2, RP11-1217F2.9, RBMX2P5, ASH1L, SMCHD1, PFN4, LRIG1, SPATA25, THUMPD1, SEC22C, PKD2L2, CH17-164J11.1, AC004980.9, S1PR3, PPIAP11, TAF11, RP11-320L11.2,
AZU1, CH17-264B6.3, CCN2, AC007347.1, SKA1, AKR1D1, RP11-278C7.1, TSPAN12, SCLT1, TPSD1, MIS18BP1, VCPIP1, SAP25, LRRC36, ABHD13, CLMP, SMAD7, AC004692.5, PGAM4, FBXL14, ZNF491, LANCL2, SLC1A7, AMER3, RP11-113A11.1,
PIWIL1, CTB-50L17.14, FIP1L1, TNFRSF17, ARPC4-TTLL3, INMT, SNCAIP, H2AZ2, RAB43P1, RP11-383F6.1, RP11-849F2.10, MBP, CCL22, PTPRS, DNASE1L2, CSMD2, NXPH3, FNBP1P1, ZNF416, PDILT, AHR, DPP9, MINPP1, DCAF16, STX17,
LRRC3B, MICOS10-NBL1, RP11-358L22.2, RP11-114G11.3, H1-3, CIBAR1P1, ST7, MYL5, RP11-92K2.2, RP11-153I24.5, TMEM220, SLC25A30, CCDC27, FBXL5, ZNF354C, TRMT11, PLAAT5, CTB-159G17.3, RPL4P5, FGF23, INSL3, NXPE3, RPS20P22, ZNF582, PRH1,
SNAPC1, IL6STP1, USP44, PDE3A, VASN, RP11-299L17.1, MIA2, APOLD1, OPN1SW, RP11-402J6.3, TATDN2P2, N4BP2L2, KCNIP3, HNRNPCP1, TBC1D19, ZNF322P1, NID2, ICE2, KRT8P39, RP11-848G14.5, FNIP1, SMOC2, MYOZ2, SLFN12L, TNFSF12-TNFSF13

Transcription factor: RBSN (rabenosyn, RAB effector)
